Organism: Homo sapiens
Source: DSigDB
Evidence: PubChem bioassay activity

Targets (1):
- CYP2D6 (cytochrome P450 family 2 subfamily D member 6 (gene/pseudogene)): Potency 0.0079 uM

Compound: DENATONIUM BENZOATE
